# positive regulation of stem cell population maintenance

Organism: Sus scrofa
Source: Gene Ontology annotations
Aspect: biological process
Evidence codes: IEA electronic annotation

Any process that activates or increases the frequency, rate or extent of stem cell population maintenance.

Genes annotated directly (3):
- BCLAF3 (BCLAF1 and THRAP3 family member 3): involved in, IEA
- PRDM14 (PR/SET domain 14): involved in, IEA
- SIRT6 (sirtuin 6): involved in, IEA

Further genes annotated to more specific terms (2):
LBH, TP63

Identifier: GO:1902459
Synonyms: up regulation of stem cell maintenance; up-regulation of stem cell maintenance; upregulation of stem cell maintenance
Parent terms: is a positive regulation of developmental process; is a positive regulation of multicellular organismal process; is a regulation of stem cell population maintenance
Regulates: positively regulates stem cell population maintenance
Child terms with annotated genes: positive regulation of somatic stem cell population maintenance (2)
